Organism: Homo sapiens
Source: Harmonizome dataset GO Biological Process Annotations
Set type: biological process
Association: gene-biological process associations from curated gene annotations
Measurement: association by literature curation

Genes (7):
- BRF1 (BRF1 general transcription factor IIIB subunit)
- GTF3C1 (general transcription factor IIIC subunit 1)
- GTF3C2 (general transcription factor IIIC subunit 2)
- GTF3C3 (general transcription factor IIIC subunit 3)
- GTF3C4 (general transcription factor IIIC subunit 4)
- GTF3C5 (general transcription factor IIIC subunit 5)
- GTF3C6 (general transcription factor IIIC subunit 6)

Gene list: trna transcription
The synthesis of transfer RNA (tRNA) from a DNA template. (Gene Ontology, GO_0009304)
Link: http://amigo.geneontology.org/amigo/term/GO:0009304
